Transcription factor: HOXA3 (homeobox A3)
Species: Homo sapiens
Database: ChEA3 tissue library, osteoblast
Content: genes co-expressed with the factor in samples of this tissue

Co-expressed genes (300):
HOXA5, HOXA2, HOXA9, HOXA4, HOXC4, HOXA6, HOXC6, HOXC5, PPFIA4, TBX15, HOXA1, HOXA7, HOXC10, HOXD8, ADAMTS16, SKAP2, HOXC9, SRGAP1, STK4, CCL28, MYPN, PDK1, ICAM2, CCN5, ALKBH5,
OSBPL3, VWA1, FST, ECM1, HTR6, SRPK3, HOXD3, SIM2, BNIP3L, GFRA1, BARX1, ZBTB38, FRMPD4, DOK1, RASA2, CASP8, NRXN2, RP11-834C11.12, CENATAC, IPMK, SLC2A3, CABIN1, HOXC8, HK2, F8,
CD68, DLX3, SLC6A6, MYO18A, BNIP3, PKP3, AC009336.19, LHX9, RPL23AP30, JADE1, GPER1, ZNF395, IGFBP3, SOST, ENOSF1, CFI, KCNA7, CLEC9A, CCNG2, RAC2, ZMYND8, GPR146, EGLN1, TIMP3, PPP1R3E,
RPS20P22, CFAP96, ELFN2, DEPP1, KCNC4, NRN1, LA16C-60H5.7, ISLR2, SH3TC1, RERGL, SLC2A5, SEMA3C, TIAM2, HOXA10, SPAG4, PPP1R3B, GOLM1, ECEL1, HERC4, MSI2, ACSS3, GYS1, PPP1R3G, RAB8B, FGFR1,
SLN, PMS2CL, PFKL, LBP, MTND1P34, PARP3, KDM4C, RP11-491H9.4, ESR2, SPEF2, FER1L4, CASKIN1, PYGM, STAC, AC108938.5, POLM, SLC27A1, MXI1, CDON, SYT7, ZC3H6, RAPGEF3, B3GNT4, TRAM2, DCLK2,
POFUT4, FBXL2, HOXD4, PODXL, ZBTB8OSP1, ESYT3, GPI, TPD52, ALDOC, ALK, RTKN2, TRH, PFKFB4, PLOD2, RP11-568K15.1, PES1P2, AC005189.6, CDK19, RP11-474D14.2, CDA, HNRNPA1P14, ANKRD37, NECTIN4, STK35, ATP1A3,
S100B, PPL, ELL2, ATF7IP2, LXN, GARNL3, MNMIP1, KDM3A, SIN3A, CCDC68, APH1B, SFRP4, DOK3, FOLR1, SNAPC4, RP11-1G11.2, TCAF2, FIBCD1, ACOT11, BAIAP2L1, CTB-60B18.22, ABCA7, ZNF292, LRP2BP, SNAPC1,
F3, SREBF1, ATG9B, SLC38A5, SCN8A, MAPRE2, CTD-2194F4.2, KRT8P32, KISS1R, DOK7, C12orf42, FAM13A, FBLN7, CARS2, SPATA31A3, CRAT, RIMKLA, RAB40A, ATP2A3, BHLHE40, CUL7, HMGN2P38, HLA-DPA1, ATP5PBP1, GBE1,
ERO1A, RP11-762B21.5, RP11-697H9.5, JAKMIP1, EPB41L1, PTTG1IP, ENO2, Z98941.1, KDM4B, KCTD11, ADPRHL1, ABCA13, APLN, HMOX1, C2orf72, CA12, NKX3-2, UNC119, KRT18P56, RP11-432I13.6, ZNF714, SACK1H, GTF2IP13, MMP19, DDX41,
DLX4, RIPK3, SARDH, NMNAT2, ANPEP, HCG4, FAM90A28P, NT5E, POLR1HASP, COMP, RELN, CTD-2267D19.7, SYNPO, CCDC89, PLAT, HSD3B7, WFIKKN1, NTF4, KLHL3, STXBP1, GPR157, PIEZO1, RNASET2, FGF2, MORF4L1P7,
PTPRH, SLC6A4, SLC16A3, PRR29, VEGFA, CEP250, TEK, SYN3, OR4F4, IL13RA2, PCOLCE2, HLA-G, ANKRD20A5P, FGF7P1, LGALS8, EEF1A2, GTF2IP20, SYNE2, ADGRL4, TMEFF2, KIAA2013, UBA6, SLC16A4, TCP11L1, HILPDA,
GRK3, ELMOD1, LHB, RP11-441M10.1, PXN, CREG2, FAM197Y8, AGPAT4, CKB, RP11-707E21.1, FGF11, HLA-J, ISLR, PTPN22, CD4, ASCL2, ERGIC1, DUXAP8, FAM43B, SLCO4A1, SLC16A1, TCTN2, CAMKK1, CTB-60B18.6, NDRG1
